Organism: Mus musculus
Source: miEAA, GO Annotations indirect mature

microRNAs (17):
mmu-miR-1187, mmu-miR-1193-5p, mmu-miR-1198-5p, mmu-miR-124-3p, mmu-miR-297a-5p, mmu-miR-297b-5p, mmu-miR-297c-5p, mmu-miR-379-5p, mmu-miR-466a-5p, mmu-miR-466d-5p, mmu-miR-466e-5p, mmu-miR-466i-5p, mmu-miR-466k, mmu-miR-466l-5p, mmu-miR-466p-5p, mmu-miR-511-3p, mmu-miR-7b-5p

microRNA set: localization within membrane (GO:0051668)
